# increased circulating creatinine level

Organism: Mus musculus
Source: Mouse Genome Informatics, Mammalian Phenotype annotations of single-gene genotypes

greater than the normal blood concentration of this product of creatine catabolism; abnormal levels indicative of renal dysfunction

Genes whose perturbation gives this phenotype (225):
- Nfe2l2 (nuclear factor, erythroid derived 2, like 2): Nfe2l2<em1(IMPC)Ccpcz>/Nfe2l2<em1(IMPC)Ccpcz>
- Scand1: Scand1<em1(IMPC)H>/Scand1<em1(IMPC)H>
- Chchd10: Chchd10<em1(IMPC)H>/Chchd10<em1(IMPC)H>
- Egfr: Egfr<tm1Mag>/Egfr<tm1Mag> PMID:7618084
- Arhgdia: Arhgdia<tm1Ytk>/Arhgdia<tm1Ytk> PMID:10498891
- Pttg1: Pttg1<tm1b(EUCOMM)Wtsi>/Pttg1<tm1b(EUCOMM)Wtsi>
- Lonrf2: Lonrf2<em2(IMPC)H>/Lonrf2<em2(IMPC)H>
- Wdsub1: Wdsub1<tm1b(EUCOMM)Wtsi>/Wdsub1<+>
- Arl15: Arl15<em1(IMPC)H>/Arl15<+>
- Ren1 (renin 1 structural): Ren1<tm1Tkh>/Ren1<tm1Tkh> PMID:15563565; Ren1<tm1Bjm>/Ren1<tm1Bjm> PMID:16895910
- Morc4: Morc4<em1(IMPC)Mbp>/Morc4<em1(IMPC)Mbp>
- Hpse: Hpse<tm1b(EUCOMM)Hmgu>/Hpse<tm1b(EUCOMM)Hmgu>
- Itga1: Itga1<tm1Gdnr>/Itga1<tm1Gdnr> PMID:15277235
- Stk24: Stk24<Gt(AM0826)Wtsi>/Stk24<Gt(AM0826)Wtsi> PMID:24176643
- Usp1: Usp1<tm1b(KOMP)Wtsi>/Usp1<tm1b(KOMP)Wtsi>
- Tbc1d31: Tbc1d31<em1(IMPC)J>/Tbc1d31<em1(IMPC)J>
- Gpr22: Gpr22<tm1b(KOMP)Wtsi>/Gpr22<tm1b(KOMP)Wtsi>
- Scube3: Scube3<m1Mhda>/Scube3<m1Mhda> PMID:27815347
- Irf6: Irf6<em1(IMPC)Wtsi>/Irf6<em1(IMPC)Wtsi>
- Zfp354a: Zfp354a<em1(IMPC)Mbp>/Zfp354a<em1(IMPC)Mbp>
- Cd55b: Cd55b<tm1a(KOMP)Wtsi>/Cd55b<tm1a(KOMP)Wtsi>
- Large1: Large1<vls>/Large1<vls> PMID:16111892
- Ism1: Ism1<em1(IMPC)Ccpcz>/Ism1<em1(IMPC)Ccpcz>
- Plpp3: Plpp3<tm1b(EUCOMM)Hmgu>/Plpp3<+>
- Rgs2: Rgs2<em1(IMPC)H>/Rgs2<em1(IMPC)H>
- Ikzf3: Ikzf3<tm1Kge>/Ikzf3<tm1Kge> PMID:12574333
- Hddc2: Hddc2<em1(IMPC)H>/Hddc2<em1(IMPC)H>
- Snca: Snca<em1(IMPC)H>/Snca<em1(IMPC)H>
- Nol9: Nol9<em1(IMPC)J>/Nol9<+>
- chohr3: chohr3/chohr3 PMID:15342683
- Gtf2e2: Gtf2e2<tm1b(EUCOMM)Wtsi>/Gtf2e2<+>
- Lsm8 (LSM8 homolog, U6 small nuclear RNA associated): Lsm8<em1(IMPC)Mbp>/Lsm8<+>
- Ar: Ar<tm4(AR)Dmr>/Y PMID:16981011
- Slc38a10 (solute carrier family 38, member 10): Slc38a10<tm1a(EUCOMM)Wtsi>/Slc38a10<tm1a(EUCOMM)Wtsi> PMID:24652767
- Spata3 (spermatogenesis associated 3): Spata3<em1(IMPC)J>/Spata3<em1(IMPC)J>
- Lmnb2: Lmnb2<tm1a(KOMP)Wtsi>/Lmnb2<+>
- Unc93b1: Unc93b1<tm1.1Kmiy>/Unc93b1<tm1.1Kmiy> PMID:21683627
- Slc28a1: Slc28a1<em1Govr>/Slc28a1<em1Govr> PMID:37264059
- Sgms1: Sgms1<tm1a(EUCOMM)Wtsi>/Sgms1<tm1a(EUCOMM)Wtsi>
- Try10: Try10<em1(IMPC)J>/Try10<em1(IMPC)J>
- Col4a4: Col4a4<m1Btlr>/Col4a4<m1Btlr>; Col4a4<m1H>/Col4a4<m1H> PMID:31892712
- Rab4b (RAB4B, member RAS oncogene family): Rab4b<em1(IMPC)J>/Rab4b<em1(IMPC)J>
- Bpgm: Bpgm<tm1a(KOMP)Wtsi>/Bpgm<tm1a(KOMP)Wtsi>
- Mrps35: Mrps35<tm1a(EUCOMM)Wtsi>/Mrps35<+>
- Pkd2l2: Pkd2l2<tm1b(EUCOMM)Wtsi>/Pkd2l2<tm1b(EUCOMM)Wtsi>
- Gnao1: Gnao1<tm1b(EUCOMM)Hmgu>/Gnao1<+>
- Nt5dc2: Nt5dc2<em1(IMPC)J>/Nt5dc2<em1(IMPC)J>
- Slc3a1 (solute carrier family 3, member 1): Slc3a1<pbl>/Slc3a1<pbl> PMID:12923163; Slc3a1<m1Crl>/Slc3a1<m1Crl> PMID:25048459
- Pdgfc: Pdgfc<tm1b(EUCOMM)Hmgu>/Pdgfc<+>
- Dsg1c: Dsg1c<em1(IMPC)Mbp>/Dsg1c<em1(IMPC)Mbp>
- Col4a5: Col4a5<tm1b(EUCOMM)Wtsi>/Y; Col4a5<tm1b(EUCOMM)Wtsi>/Col4a5<tm1b(EUCOMM)Wtsi>; Col4a5<em1Keha>/Y PMID:30582011
- Capza2 (capping actin protein of muscle Z-line subunit alpha 2): Capza2<tm1b(KOMP)Wtsi>/Capza2<+>
- Duox2: Duox2<em1(IMPC)Mbp>/Duox2<em1(IMPC)Mbp>
- Actg2: Actg2<em1(IMPC)J>/Actg2<em1(IMPC)J>
- Tgfb1: Tgfb1<tm1Doe>/Tgfb1<+> PMID:18434384
- Dph6: Dph6<tm1a(KOMP)Wtsi>/Dph6<tm1a(KOMP)Wtsi>
- Magix (MAGI family member, X-linked): Magix<em1(IMPC)Hmgu>/Magix<em1(IMPC)Hmgu>
- Ptgs2: Ptgs2<tm1Jed>/Ptgs2<tm1Jed> PMID:7477380; Ptgs2<tm1Unc>/Ptgs2<tm1Unc> PMID:12428686; Ptgs2<tm1Jed>/Ptgs2<tm1Jed> PMID:11115063; 1 more
- Trappc11: Trappc11<em1(IMPC)J>/Trappc11<+>
- Tbc1d22a (TBC1 domain family, member 22a): Tbc1d22a<tm1b(KOMP)Wtsi>/Tbc1d22a<tm1b(KOMP)Wtsi>
- Cacna1f: Cacna1f<tm1.1(KOMP)Vlcg>/Y
- Slc2a9: Slc2a9<tm1.2Thor>/Slc2a9<tm1.2Thor> PMID:19706426
- Adora1: Adora1<tm1Jgsc>/Adora1<tm1Jgsc> PMID:17928414
- Gtpbp10: Gtpbp10<tm1b(KOMP)Mbp>/Gtpbp10<tm1b(KOMP)Mbp>
- Kng2: Kng2<tm2a(EUCOMM)Wtsi>/Kng2<tm2a(EUCOMM)Wtsi>
- Ucn3: Ucn3<tm1.1(KOMP)Vlcg>/Ucn3<tm1.1(KOMP)Vlcg>
- Lepr (leptin receptor): Lepr<db>/Lepr<db> PMID:36863097
- Cdk18: Cdk18<em1(IMPC)J>/Cdk18<em1(IMPC)J>
- Uox: Uox<in>/Uox<in> PMID:11474184; Uox<em1Cli>/Uox<em1Cli> PMID:28729031
- Zfp61: Zfp61<tm1b(EUCOMM)Hmgu>/Zfp61<tm1b(EUCOMM)Hmgu>
- Pgam5: Pgam5<tm1b(EUCOMM)Wtsi>/Pgam5<tm1b(EUCOMM)Wtsi>
- Dbn1: Dbn1<tm1b(KOMP)Wtsi>/Dbn1<+>
- Dlgap4: Dlgap4<tm1b(KOMP)Wtsi>/Dlgap4<+>
- Cd2ap: Cd2ap<tm1Shaw>/Cd2ap<tm1Shaw> PMID:10514378; Cd2ap<em1Irgu>/Cd2ap<em1Irgu> PMID:30612599
- Blvrb: Blvrb<tm1(KOMP)Wtsi>/Blvrb<tm1(KOMP)Wtsi>
- Col4a3: Col4a3<tm1Jhm>/Col4a3<tm1Jhm> PMID:8947561; Col4a3<tm1Dec>/Col4a3<tm1Dec> PMID:20197625; Col4a3<tm1.1Rkl>/Col4a3<+> PMID:20847057; 1 more
- Glis2: Glis2<tm1Amj>/Glis2<tm1Amj> PMID:18227149
- Fyttd1: Fyttd1<em1(IMPC)J>/Fyttd1<em1(IMPC)J>
- Gpr176: Gpr176<tm1b(EUCOMM)Hmgu>/Gpr176<tm1b(EUCOMM)Hmgu>
- Ptgis (prostaglandin I2 (prostacyclin) synthase): Ptgis<tm1Tada>/Ptgis<tm1Tada> PMID:12403673
- Zfp367: Zfp367<tm1a(KOMP)Wtsi>/Zfp367<tm1a(KOMP)Wtsi>
- Tfap2b (transcription factor AP-2 beta): Tfap2b<tm1Rbu>/Tfap2b<tm1Rbu> PMID:12695560
- Arid1b: Arid1b<em1(IMPC)Tcp>/Arid1b<+>
- Srsf4: Srsf4<tm1a(EUCOMM)Wtsi>/Srsf4<+>
- Ppp3ca: Ppp3ca<tm1Jse>/Ppp3ca<tm1Jse> PMID:16735444
- mpc107H: mpc107H/mpc107H PMID:27534441
- Kctd15: Kctd15<tm1b(EUCOMM)Wtsi>/Kctd15<+>
- Fgl2: Fgl2<tm1Pam>/Fgl2<tm1Pam> PMID:18097026
- Serpinb2: Serpinb2<tm1b(EUCOMM)Wtsi>/Serpinb2<tm1b(EUCOMM)Wtsi>
- Rspo1 (R-spondin 1): Rspo1<tm2b(KOMP)Wtsi>/Rspo1<tm2b(KOMP)Wtsi>
- Cybb: Cybb<tm1Din>/Cybb<tm1Din> PMID:27096368
- Cys1: Cys1<cpk>/Cys1<cpk> PMID:6624875; Cys1<cpk>/Cys1<cpk> PMID:4032601
- Psg25: Psg25<em1(IMPC)Wtsi>/Psg25<em1(IMPC)Wtsi>
- Ulk3: Ulk3<em2(IMPC)Tcp>/Ulk3<em2(IMPC)Tcp>
- Magi2: Magi2<tm1.1Knis>/Magi2<tm1.1Knis> PMID:25108225; Magi2<tm1Key>/Magi2<tm1Key> PMID:25271328
- Kctd1: Kctd1<em1(IMPC)J>/Kctd1<em1(IMPC)J>; Kctd1<Mhdahst014>/Kctd1<+> PMID:28818080
- Ptchd1: Ptchd1<tm1b(KOMP)IcsOrl>/Ptchd1<tm1b(KOMP)IcsOrl>
- Spp1: Spp1<tm1Rit>/Spp1<tm1Rit> PMID:10411681
- Cyp17a1: Cyp17a1<tm1b(EUCOMM)Wtsi>/Cyp17a1<tm1b(EUCOMM)Wtsi>
- Asphd1: Asphd1<em1(IMPC)Ccpcz>/Asphd1<em1(IMPC)Ccpcz>
- Gckr: Gckr<em1(IMPC)H>/Gckr<em1(IMPC)H>
- Ndrg4: Ndrg4<tm1b(KOMP)Wtsi>/Ndrg4<tm1b(KOMP)Wtsi>
- Abcg8 (ATP binding cassette subfamily G member 8): Abcg8<tm1b(KOMP)Wtsi>/Abcg8<tm1b(KOMP)Wtsi>
- Dctn1: Dctn1<tm1a(EUCOMM)Wtsi>/Dctn1<+>
- Inhbb: Inhbb<tm1b(EUCOMM)Hmgu>/Inhbb<tm1b(EUCOMM)Hmgu>
- Nox4: Nox4<em1(IMPC)Mbp>/Nox4<em1(IMPC)Mbp>
- Mpv17: Mpv17/Mpv17 PMID:1696177
- Eif2ak2: Eif2ak2<em1(IMPC)Mbp>/Eif2ak2<em1(IMPC)Mbp>
- Sqstm1: Sqstm1<em1Kmts>/Sqstm1<+> PMID:37306101
- Wdr89: Wdr89<tm1a(KOMP)Wtsi>/Wdr89<tm1a(KOMP)Wtsi>
- Tead3: Tead3<tm1a(EUCOMM)Wtsi>/Tead3<tm1a(EUCOMM)Wtsi>
- Agt: Agt<tm1Ii>/Agt<tm1Ii> PMID:9507206
- Decr2: Decr2<tm1b(EUCOMM)Wtsi>/Decr2<tm1b(EUCOMM)Wtsi>
- Dnpep: Dnpep<tm1e(EUCOMM)Wtsi>/Dnpep<tm1e(EUCOMM)Wtsi>
- Col18a1: Col18a1<tm1Hms>/Col18a1<tm1Hms> PMID:15254016
- Socs2: Socs2<em1(IMPC)H>/Socs2<em1(IMPC)H>
- Mras: Mras<em1(IMPC)H>/Mras<em1(IMPC)H>
- mpc256H: mpc256H/mpc256H PMID:27534441
- Nos2: Nos2<tm1Lau>/Nos2<tm1Lau> PMID:12682064; Nos2<tm1Mrl>/Nos2<tm1Mrl> PMID:11369002
- Tox4: Tox4<tm1b(KOMP)Mbp>/Tox4<+>
- Prmt1: Prmt1<tm1a(EUCOMM)Wtsi>/Prmt1<+>
- Lrba (LPS-responsive beige-like anchor): Lrba<em1(IMPC)Wtsi>/Lrba<em1(IMPC)Wtsi>
- Abcb4: Abcb4<em1(IMPC)H>/Abcb4<em1(IMPC)H>
- Tpo: Tpo<em1(IMPC)H>/Tpo<em1(IMPC)H>
- Alkbh6: Alkbh6<tm1b(EUCOMM)Hmgu>/Alkbh6<tm1b(EUCOMM)Hmgu>
- Lama5: Lama5<mpc205H>/Lama5<mpc205H> PMID:27534441
- Slc13a3: Slc13a3<tm1b(KOMP)Wtsi>/Slc13a3<tm1b(KOMP)Wtsi>
- Slc12a1 (solute carrier family 12, member 1): Slc12a1<tm1Tkh>/Slc12a1<tm1Tkh> PMID:10779555; Slc12a1<urehr3>/Slc12a1<urehr3> PMID:17264314
- Mtarc1: Mtarc1<em1(IMPC)H>/Mtarc1<em1(IMPC)H>
- Stk3: Stk3<em1(IMPC)H>/Stk3<em1(IMPC)H>
- Ccni: Ccni<tm1Jro>/Ccni<tm1Jro> PMID:16847066
- Rsad2: Rsad2<em1(IMPC)H>/Rsad2<em1(IMPC)H>
- Kiss1r (KISS1 receptor): Kiss1r<tm1.1(KOMP)Vlcg>/Kiss1r<tm1.1(KOMP)Vlcg>
- Pkd1: Pkd1<tm1.1Fqi>/Pkd1<tm1.1Fqi> PMID:23236168
- Tulp3: Tulp3<m1Kflj>/Tulp3<m1Kflj> PMID:30799240
- Gm5127: Gm5127<em1(IMPC)J>/Gm5127<em1(IMPC)J>
- Rnf10: Rnf10<tm1b(KOMP)Wtsi>/Rnf10<tm1b(KOMP)Wtsi>
- Adcy3: Adcy3<tm1Drs>/Adcy3<tm1Drs> PMID:19174512
- Rtn3: Rtn3<tm1Yanr>/Rtn3<tm1Yanr> PMID:35596061
- Mafb: Mafb<tm1Jeng>/Mafb<tm1Jeng> PMID:16847325
- Rubcn: Rubcn<em1Dgre>/Rubcn<em1Dgre> PMID:27096368
- Clcnkb: Clcnkb<em1(IMPC)Mbp>/Clcnkb<em1(IMPC)Mbp>
- C1galt1: C1galt1<ptl1>/C1galt1<ptl1> PMID:17062753
- Nek8: Nek8<jck>/Nek8<jck> PMID:8510385
- Duoxa2: Duoxa2<tm1b(KOMP)Wtsi>/Duoxa2<tm1b(KOMP)Wtsi>
- Nucks1: Nucks1<tm1b(EUCOMM)Hmgu>/Nucks1<tm1b(EUCOMM)Hmgu>
- Nudcd3: Nudcd3<em1(IMPC)Wtsi>/Nudcd3<em1(IMPC)Wtsi>
- Lrmda: Lrmda<tm1e(EUCOMM)Wtsi>/Lrmda<tm1e(EUCOMM)Wtsi>
- Aqp11: Aqp11<sjds>/Aqp11<sjds> PMID:18701606
- Fads6: Fads6<tm1b(EUCOMM)Wtsi>/Fads6<tm1b(EUCOMM)Wtsi>
- Aqp3: Aqp3<tm2b(EUCOMM)Wtsi>/Aqp3<tm2b(EUCOMM)Wtsi>
- Igsf9: Igsf9<em1(IMPC)J>/Igsf9<em1(IMPC)J>
- Klhdc2: Klhdc2<tm1b(EUCOMM)Hmgu>/Klhdc2<+>
- Adam33: Adam33<tm1b(EUCOMM)Hmgu>/Adam33<tm1b(EUCOMM)Hmgu>
- Prss53: Prss53<em3(IMPC)Wtsi>/Prss53<em3(IMPC)Wtsi>
- Ift43: Ift43<tm1b(EUCOMM)Hmgu>/Ift43<+>
- Lce1m: Lce1m<tm1b(EUCOMM)Wtsi>/Lce1m<tm1b(EUCOMM)Wtsi>
- Vim: Vim<tm1Cba>/Vim<tm1Cba> PMID:9294120
- Aqp1: Aqp1<tm1b(EUCOMM)Wtsi>/Aqp1<tm1b(EUCOMM)Wtsi>
- Nphs2 (nephrosis 2, podocin): Nphs2<tm1Antc>/Nphs2<tm1Antc> PMID:14701729; Nphs2<tm2.1Antc>/Nphs2<tm2.1Antc> PMID:18288100
- Mapk13: Mapk13<em1(IMPC)Hmgu>/Mapk13<em1(IMPC)Hmgu>
- Bcl2: Bcl2<tm1Sjk>/Bcl2<tm1Sjk> PMID:7840250; Bcl2<tm1Mpin>/Bcl2<tm1Mpin> PMID:8755480
- Cldn2: Cldn2<tm1Lex>/Y PMID:27214555
- Mitf (melanogenesis associated transcription factor): Mitf<Tg(Tff3-Tmem207)2Tamo>/Mitf<Tg(Tff3-Tmem207)2Tamo> PMID:28666097
- Lman2 (lectin, mannose-binding 2): Lman2<em1(IMPC)Wtsi>/Lman2<em1(IMPC)Wtsi>
- Smad3: Smad3<tm1Cxd>/Smad3<tm1Cxd> PMID:18434384
- Lgmn: Lgmn<tm1Cptr>/Lgmn<tm1Cptr> PMID:21292981
- Spred3: Spred3<em1(IMPC)Tcp>/Spred3<+>
- Cldn12: Cldn12<tm1.1(KOMP)Vlcg>/Cldn12<tm1.1(KOMP)Vlcg> PMID:31511021
- Sdc1 (syndecan 1): Sdc1<em1(IMPC)H>/Sdc1<em1(IMPC)H>
- Eppin: Eppin<em1(IMPC)Mbp>/Eppin<em1(IMPC)Mbp>
- Tmem127: Tmem127<tm1(KOMP)Wtsi>/Tmem127<tm1(KOMP)Wtsi>
- Id2: Id2<tm2b(EUCOMM)Wtsi>/Id2<+>
- Zscan10: Zscan10<Gt(285B6)1.1Cmhd>/Zscan10<Gt(285B6)1.1Cmhd> PMID:25111779
- Mocs2: Mocs2<tm1(KOMP)Vlcg>/Mocs2<tm1(KOMP)Vlcg> PMID:27138983
- 1500009L16Rik: 1500009L16Rik<em1(IMPC)Mbp>/1500009L16Rik<em1(IMPC)Mbp>
- Acbd5: Acbd5<tm1b(EUCOMM)Wtsi>/Acbd5<tm1b(EUCOMM)Wtsi>
- Spryd3: Spryd3<tm1b(EUCOMM)Hmgu>/Spryd3<tm1b(EUCOMM)Hmgu>
- Cxcr2: Cxcr2<tm1a(EUCOMM)Wtsi>/Cxcr2<+>
- Bcl7c: Bcl7c<em1(IMPC)J>/Bcl7c<em1(IMPC)J>
- Lrrc23: Lrrc23<tm1a(EUCOMM)Wtsi>/Lrrc23<tm1a(EUCOMM)Wtsi>
- Xdh: Xdh<renf>/Xdh<renf> PMID:23024809
- Fbxw8: Fbxw8<tm1b(EUCOMM)Hmgu>/Fbxw8<+>
- Bdkrb2: Bdkrb2<tm1Jfh>/Bdkrb2<tm1Jfh> PMID:17452647
- Abcc6: Abcc6<tm1Aabb>/Abcc6<tm1Aabb> PMID:15888484
- Camkmt: Camkmt<tm1b(EUCOMM)Wtsi>/Camkmt<tm1b(EUCOMM)Wtsi>
- urehr1: urehr1/urehr1 PMID:17264314
- Umod: Umod<Urehd1>/Umod<+> PMID:17264314; Umod<urehr4>/Umod<urehr4> PMID:17264314; Umod<urehr4>/Umod<+> PMID:19692485; 4 more
- Cpd: Cpd<em1(IMPC)J>/Cpd<+>
- Ubp1: Ubp1<tm1b(KOMP)Mbp>/Ubp1<+>
- Vegfa: Vegfa<tm1Pec>/Vegfa<tm1Pec> PMID:12039984
- Pik3c2a: Pik3c2a<Gt(OST288105)Lex>/Pik3c2a<Gt(OST288105)Lex> PMID:20974805
- Unc13c: Unc13c<em1(IMPC)H>/Unc13c<em1(IMPC)H>
- Acy3: Acy3<em1(IMPC)J>/Acy3<em1(IMPC)J>
- Zfand3: Zfand3<em1(IMPC)J>/Zfand3<em1(IMPC)J>
- Clec2h: Clec2h<tm1.1Apma>/Clec2h<tm1.1Apma> PMID:35318366
- Klrc3: Klrc3<em1(IMPC)Wtsi>/Klrc3<+>
- Kdm4b: Kdm4b<tm1a(EUCOMM)Wtsi>/Kdm4b<+>
- Timd4: Timd4<tm1Kuch>/Timd4<tm1Kuch> PMID:27096368
- Lgr4: Lgr4<tm1.2Knis>/Lgr4<tm1.2Knis> PMID:16785743
- Cbx6: Cbx6<tm1a(EUCOMM)Wtsi>/Cbx6<tm1a(EUCOMM)Wtsi>
- Gcnt2: Gcnt2<tm1Tmu>/Gcnt2<tm1Tmu> PMID:16107727
- D7Ertd443e: D7Ertd443e<tm2a(KOMP)Wtsi>/D7Ertd443e<tm2a(KOMP)Wtsi>
- Csmd1: Csmd1<em1(IMPC)Wtsi>/Csmd1<em1(IMPC)Wtsi>
- Pou3f3: Pou3f3<urehr2>/Pou3f3<urehr2> PMID:17264314
- Stard9: Stard9<em1(IMPC)J>/Stard9<em1(IMPC)J>
- Ndufs1: Ndufs1<tm1b(EUCOMM)Hmgu>/Ndufs1<+>
- Rrm2b: Rrm2b<tm1Ynak>/Rrm2b<tm1Ynak> PMID:12858174; Rrm2b<Gt(OST85254)Lex>/Rrm2b<Gt(OST85254)Lex> PMID:15723268
- Jarid2 (jumonji and AT-rich interaction domain containing 2): Jarid2<tm1a(KOMP)Wtsi>/Jarid2<+>
- Ace: Ace<tm1Keb>/Ace<tm1Keb> PMID:8642790
- Gpd1 (glycerol-3-phosphate dehydrogenase 1 (soluble)): Gpd1<em1(IMPC)Hmgu>/Gpd1<em1(IMPC)Hmgu>
- Trp53i11: Trp53i11<em1(IMPC)J>/Trp53i11<em1(IMPC)J>
- Ppil1: Ppil1<em1(IMPC)Mbp>/Ppil1<+>
- Fah (fumarylacetoacetate hydrolase): Fah<tm1Mgo>/Fah<tm1Mgo> PMID:8253378
- Gfus: Gfus<tm1Jbl>/Gfus<tm1Jbl> PMID:12186857
- Tmem218: Tmem218<Gt(OST40451)Lex>/Tmem218<Gt(OST40451)Lex> PMID:25161209
- Slc47a1: Slc47a1<tm1Kinu>/Slc47a1<tm1Kinu> PMID:19332510
- Nphp1: Nphp1<em1Lisu>/Nphp1<em1Lisu> PMID:34415307
- Upk3a: Upk3a<tm1Tsun>/Upk3a<tm1Tsun> PMID:11085999
- Wnt1: Wnt1<tm1b(EUCOMM)Wtsi>/Wnt1<+>
- Mocos: Mocos<em2(IMPC)Ics>/Mocos<em2(IMPC)Ics> PMID:35372998
- Mtmr2: Mtmr2<em1(IMPC)Hmgu>/Mtmr2<em1(IMPC)Hmgu>
- Slc22a8: Slc22a8<tm1b(KOMP)Wtsi>/Slc22a8<tm1b(KOMP)Wtsi>
- Dnase1: Dnase1<tm2092.1Arte>/Dnase1<tm2092.1Arte> PMID:30758851
- Thra: Thra<tm1b(EUCOMM)Wtsi>/Thra<+>

Identifier: MP:0005553
Parent terms: is a abnormal circulating creatinine level; is a uremia; is a increased circulating amino acid level
